Gene set: HP_ABNORMAL_DERMAL_MELANOSOME_MORPHOLOGY
Species: Homo sapiens
Database: MSigDB 2026.2.Hs, Human Phenotype Ontology
Description: Abnormal dermal melanosome morphology. An abnormality of the melanosomes, i.e., of the cellular organelles in which melanin pigments are synthesized and stored within melanocytes (the cells that produce pigment in the dermis). [https://orcid.org/0000-0002-0736-9199]
Exact source: HP:0011125

Members (7):
- AP3B1 (adaptor related protein complex 3 subunit beta 1)
- AP3D1 (adaptor related protein complex 3 subunit delta 1)
- CACNA1F (calcium voltage-gated channel subunit alpha1 F)
- GPR143 (G protein-coupled receptor 143)
- LYST (lysosomal trafficking regulator)
- MYO5A (myosin VA)
- RAB27A (RAB27A, member RAS oncogene family)
